# flcn

Organism: Homo sapiens
Source: Harmonizome dataset GeneRIF Biological Term Annotations
Set type: biological term
Association: gene-biological term associations from literature-supported statements describing functions of genes
Measurement: association by literature curation

folliculin. This gene is located within the Smith-Magenis syndrome region on chromosome 17. Mutations in this gene are associated with Birt-Hogg-Dube syndrome, which is characterized by fibrofolliculomas, renal tumors, lung cysts, and pneumothorax. Alternative splicing of this gene results in two transcript variants encoding different isoforms. [provided by RefSeq, Jul 2008] (NCBI Entrez Gene Database, 201163)

Genes (8):
FLCN, FNIP1, FNIP2, MTOR, PPARGC1A, PRKAB1, RRAGC, RRAGD
